abnormal autonomic nervous system physiology
Mus musculus, Mouse Genome Informatics, Mammalian Phenotype annotations of single-gene genotypes

any functional anomaly of the function of the sensory and motor neurons that run between the central nervous system (especially the hypothalamus and medulla oblongata) and various internal organs (heart, lungs, endocrine and exocrine glands), responsible for controlling involuntary bodily functions

Identifier: MP:0006276
Parent terms: is a abnormal nervous system physiology
Child terms with annotated genes: abnormal sympathetic nervous system physiology (26); abnormal parasympathetic nervous system physiology (10)

Genes whose perturbation gives this phenotype (6):
- Chrna3 (cholinergic receptor, nicotinic, alpha polypeptide 3): Chrna3<tm1Bay>/Chrna3<tm1Bay> PMID:10318955
- Pou4f3 (POU domain, class 4, transcription factor 3): Pou4f3<tm1Rsd>/Pou4f3<tm1Rsd> PMID:12466504
- Prlh (prolactin releasing hormone): Prlh<tm1Taon>/Prlh<tm1Taon> PMID:19033670
- Tph2 (tryptophan hydroxylase 2): Tph2<tm1Bdr>/Tph2<tm1Bdr> PMID:19520831
- Elp1 (elongator complex protein 1): Elp1<tm1.2Id>/Elp1<tm1.2Id> PMID:22922231
- Hnrnph2 (heterogeneous nuclear ribonucleoprotein H2): Hnrnph2<em3Jpat>/Y PMID:37463454

Further genes annotated to more specific terms (34):
Ache, Acvrl1, Adra1b, Agtr2, Akap10, Arl6, Avpr1a, Cacna1b, Calca, Cela2a, Cpeb2, Cyp19a1, Dbx1, Drd5, Edn1, Ffar3, Fgf2, Gpsm1, Kdm6b, Lep, Maged1, Mecp2, Ndn, Ndufs4, Nhlh1,
Ntrk1, Oxt, Pirt, Prkaa2, Ren1, Robo3, Slc17a6, Tnnc1, Vav3
